Organism: Mus musculus
Source: miEAA, miRWalk GO mature

microRNAs (1):
- mmu-miR-24-3p

microRNA set: GO0005664 nuclear origin of replication recognition complex
